# SUDHL5

Organism: Homo sapiens
Source: Enrichr library ARCHS4 Cell-lines
Set type: genes most highly and specifically expressed in a cell line or tissue across uniformly processed public RNA-seq samples
Resource: http://amp.pharm.mssm.edu/archs4

Genes (2395):
AANAT, ABCA11P, ABHD17AP1, ABHD17AP3, ABHD17AP4, ABHD17AP5, ABHD3, ABI3, ACADM, ACAP1, ACKR4, ACOT4, ACP3, ACP5, ACRBP, ACSBG2, ACSL5, ACTBP1, ACTBP11, ACTBP2, ACTBP6, ACTBP9, ACTG1P14, ACTG1P17, ACTG1P21,
ACTN3, ACTR3, ACTR3P2, ACY3, ADA, ADAM19, ADAM28, ADAM29, ADAMTS18, ADAMTS7P4, ADGRB2, ADGRF3, ADGRG5, ADM5, ADORA2A, ADORA3, AFF2, AFF3, AFG3L2P1, AGAP2, AGBL2, AHCYP4, AICDA, AIM2, AK2P2,
AK4P3, AKNA, AKR7A2P1, ALDH1L2, ALDH5A1, ALDOAP1, ALDOAP2, ALG1L13P, ALG1L6P, ALOX12B, ALOX5, ALOX5AP, AMFR, ANGPTL6, ANKDD1A, ANKLE1, ANKRD13A, ANKRD20A1, ANKRD20A2P, ANKRD24, ANKRD33B, ANKRD34A, ANKRD36BP2, ANKRD44, ANKRD62,
ANKRD7, ANP32AP1, AP1AR, APBB1IP, APCDD1, APOBEC3G, APOBEC3H, APOBR, APOL3, ARHGAP15, ARHGAP25, ARHGAP30, ARHGAP4, ARHGAP44, ARHGAP45, ARHGAP9, ARHGDIB, ARHGEF1, ARHGEF3, ARHGEF33, ARHGEF37, ARHGEF6, ARL11, ARL14, ARL14EPL,
ARL2-SNX15, ARMC10P1, ARMC12, ARMCX2, ARPC2, ARPC4-TTLL3, ARPP21, ASB13, ASB14, ASB2, ASF1B, ASIC3, ASMT, ASNSP4, ASPHD2, ASS1P1, ASTL, ATF4P1, ATF4P2, ATOH7, ATP10D, ATP13A4, ATP1A3, ATP23, ATP2A3,
ATP4A, ATP5F1AP2, ATP5F1BP1, ATP5F1EP2, ATP5MC1P7, ATP5MG, ATP5MGP2, ATP5MGP3, ATP5MGP4, ATP5PBP7, ATP6V1G1P3, ATP6V1G2, ATP6V1G2-DDX39B, ATP6V1G3, ATP8A1, AUTS2, AVIL, AVPR2, B3GLCT, B3GNT6, B3GNT7, BACH2, BANF2, BANK1, BCAS4,
BCL11A, BCL2A1, BCL2L11, BCL2L12, BCL6, BCL7A, BCLAF1P1, BCRP4, BDP1P, BEND4, BEST4, BFSP2, BICDL1, BIK, BIN2, BIN2P1, BIRC3, BLK, BLNK, BLOC1S2P1, BMP2K, BMP3, BMP7, BMPR1AP1, BMPR1AP2,
BMS1P12, BMS1P15, BNIP3P1, BNIP3P10, BNIP3P11, BNIP3P17, BNIP3P18, BNIP3P20, BNIP3P22, BNIP3P24, BNIP3P33, BNIP3P41, BNIP3P9, BORCS8-MEF2B, BRI3BP, BTBD10P1, BTBD6P1, BTF3P11, BTF3P13, BTF3P15, BTF3P4, BTF3P7, BTG2, BTK, BTLA,
BTNL2, BUD13, C10orf143, C1DP1, C1DP2, C1DP5, C3AR1, C7orf57, CA15P1, CAB39, CAB39L, CAB39P1, CADPS, CALHM1, CALHM3, CALML6, CAMP, CAPN14, CARD11, CARD16, CARD8, CARMIL2, CARMIL3, CASP1, CASQ1,
CASQ2, CATSPERQ, CBLN3, CBX3P9, CCDC102A, CCDC141, CCDC167, CCDC17, CCDC54, CCDC69, CCDC85A, CCDC88A, CCDC88B, CCDC88C, CCER2, CCL17, CCL25, CCM2, CCNB3, CCND3, CCNG2, CCNI2, CCNL2P1, CCNQP1, CCR1,
CCR7, CD180, CD19, CD1A, CD1C, CD1D, CD22, CD247, CD24P4, CD27, CD34, CD37, CD38, CD3E, CD40, CD48, CD52, CD53, CD5L, CD69, CD70, CD72, CD74, CD79A, CD79B,
CD80, CD82, CD83, CD84, CD86, CDC20P1, CDC27P2, CDC42P6, CDC42SE2, CDCA3, CDCA4P1, CDCA7, CDCA7L, CDH23, CDK14, CDK3, CDK5R2, CDKL4, CDKN2D, CDRT15P1, CEACAM21, CEACAM3, CEACAM8, CEACAMP10, CELF2,
CELF6, CEMP1, CEND1, CENPCP1, CENPM, CENPU, CENPUP2, CEP164, CEP170P1, CEP19, CES5A, CFAP119, CFAP47, CFL1P2, CHAC1, CHAF1A, CHAMP1, CHAT, CHI3L2, CHIAP1, CHIT1, CHKB-CPT1B, CHL1, CHMP7, CHN2,
CHODL, CHRNA6, CHRNB2, CHST4, CIAO2AP2, CIAPIN1P, CIB3, CIBAR1P2, CICP17, CICP18, CICP2, CICP24, CICP8, CIITA, CIMIP2B, CLDN23, CLEC17A, CLEC18A, CLEC18C, CLEC2B, CLEC2D, CLEC7A, CLECL1, CLNK, CLVS1,
CMAHP, CMPK2, CNFN, CNGA4, CNN2P4, CNN2P8, CNN2P9, CNR1, CNR2, CNTF, CNTNAP4, CNTRL, COCH, COL11A2, COL24A1, COL4A3, COL4A4, COL9A2, COMMD1, CORO1A, CORO6, COX5BP1, COX6B1P4, COX6CP10, COX6CP12,
COXFA4L2, CPA6, CPLX3, CPNE5, CPNE9, CPT1B, CRACR2A, CRB2, CRHBP, CROCCP4, CROCCP5, CSF2RB, CSHL1, CSK, CSNK2A3, CSRNP3, CTAGE11P, CTAGE7P, CTBP2P4, CTBP2P6, CTDSP2, CTNNA3, CTRL, CTSH, CTSS,
CUBNP2, CXCL11, CXCL13, CXCL9, CXCR4, CXCR5, CYBB, CYCSP39, CYCSP45, CYFIP2, CYP2D7, CYP2D8P, CYP39A1, CYRIB, CYTH4, CYTIP, DAAM1, DAPL1, DAPP1, DAZAP2P1, DAZL, DBF4P1, DCAF12, DCAF13P1, DCK,
DCLRE1CP1, DCN, DDI1, DDN, DDX11, DDX11L10, DDX11L2, DDX12P, DDX18P1, DDX18P6, DDX50P2, DEF6, DENND10P1, DENND1C, DENND2D, DEPDC5, DEPTOR, DERL3, DGAT2L6, DHFRP1, DHX58, DLG2, DLGAP1, DMC1, DMD,
DMRT2, DMRTC1, DNAAF4, DNAI7, DNAJA1P2, DNAJA1P3, DNAJC5B, DNASE1L2, DND1P1, DNMT1, DOC2GP, DOCK11P1, DOCK2, DOCK8, DOK2, DOK3, DPPA3P2, DPY19L2P2, DRC10, DSG1, DTX1, DTX4, DUSP2, DUX4L34, DUX4L50,
DYNLL1P3, E2F2, E2F5, E2F8, EAF2, EBF1, EBLN2, EDEM1, EEF1A1P1, EEF1A1P10, EEF1A1P12, EEF1A1P14, EEF1A1P15, EEF1A1P16, EEF1A1P17, EEF1A1P2, EEF1A1P22, EEF1A1P24, EEF1A1P25, EEF1A1P26, EEF1A1P27, EEF1A1P28, EEF1A1P29, EEF1A1P3, EEF1A1P33,
EEF1A1P34, EEF1A1P36, EEF1A1P38, EEF1A1P7, EEF1A1P8, EEF1B2P2, EEF1B2P4, EEF1B2P6, EEF1DP1, EEF1DP3, EEF1GP1, EEF1GP2, EEF1GP3, EEF1GP4, EEF1GP5, EEIG1, EEPD1, EGR1, EGR2, EGR4, EHD3, EIF1AXP1, EIF2S2P3, EIF2S2P4, EIF3EP1,
EIF3FP3, EIF3LP1, EIF4A1P10, EIF4A1P2, EIF4A1P4, EIF4A2P3, EIF4BP2, EIF4BP7, ELF1, ELK2BP, ELL3, ELMO1, ELOCP28, EMB, EMBP1, EML6, ENAM, ENDOU, ENHO, ENO2, ENPP7, ENPP7P8, ENSAP1, ENTPD4, ENTR1P1,
EPB41L4A, EPSTI1, ERAP2, ERICH6, ERMN, ERP27, ERVV-1, ESR2, ETS1, EVI2A, EVI2B, EXOSC3P1, FABP5P11, FABP6, FAM106C, FAM107B, FAM117A, FAM167A, FAM167B, FAM177B, FAM186B, FAM209A, FAM216B, FAM231B, FAM53B,
FAM78A, FAM81A, FAM91A3P, FANCA, FAR2P2, FAR2P3, FAUP1, FBXL14, FBXL7, FBXO41, FBXO43, FBXO47, FCGR2B, FCHO1, FCRL1, FCRL2, FCRL3, FCRL4, FCRL5, FCRLA, FCRLB, FDPSP1, FDPSP8, FEN1P1, FERMT3,
FFAR1, FFAR3, FGD2, FGD3, FGD5P1, FGD6, FGF14, FGF16, FGF8, FGL2, FGR, FHOD3, FKBP4P2, FKBP5, FLI1, FLT3LG, FMNL1, FMO4, FNBP1, FNDC1, FNDC8, FNDC9, FOLR2, FOXD4, FOXD4L1,
FOXO1, FRAT1, FRG1EP, FRMPD3, FRY, FSCN3, FTLP10, GABRB2, GALNT14, GALNT8, GAPDH, GAPDHP1, GAPDHP14, GAPDHP15, GAPDHP2, GAPDHP20, GAPDHP21, GAPDHP23, GAPDHP25, GAPDHP27, GAPDHP28, GAPDHP29, GAPDHP31, GAPDHP32, GAPDHP37,
GAPDHP38, GAPDHP40, GAPDHP44, GAPDHP45, GAPDHP46, GAPDHP55, GAPDHP58, GAPDHP60, GAPDHP61, GAPDHP63, GAPDHP64, GAPDHP65, GAPDHP66, GAPDHP67, GAPDHP68, GAPDHP69, GAPDHP70, GAPDHP71, GAPDHP72, GAPDHP73, GAPDHP74, GAPDHP76, GATM, GCH1, GCHFR,
GCSAM, GDF9, GDPD5, GFI1, GFOD1, GGA2, GH1, GHRHR, GIPC2, GJA3, GLCCI1, GLI1, GLRA2, GLRA3, GLYATL1, GLYATL1B, GMFG, GMIP, GNA13, GNB3, GNG2, GNG7, GNGT2, GNRH2, GOLGA2P2Y,
GOLGA2P8, GOLGA6A, GOLGA8S, GOLM2P1, GOT2P2, GOT2P3, GP1BA, GPA33, GPC4, GPER1, GPLD1, GPR132, GPR15, GPR152, GPR160, GPR174, GPR18, GPR183, GPR19, GPR32P1, GPR55, GPR65, GPS2P1, GPS2P2, GPSM3,
GPX7, GRAP, GRB2, GRIN2C, GRK6P1, GRM2, GSDMA, GSN, GSPT2, GSTM1, GSX2, GTSF1, GTSF1L, GVINP1, H2AZP3, H2AZP5, H2AZP6, H3-5, H3C9P, H3P12, H3P38, HAO2, HAVCR2, HCAR2, HCAR3,
HCG22, HCG4P3, HCG4P5, HCG4P7, HCK, HCLS1, HCRT, HCST, HDAC7, HDAC9, HESX1, HEY1, HIGD1AP10, HK2P1, HLA-B, HLA-DMA, HLA-DMB, HLA-DOA, HLA-DOB, HLA-DPA1, HLA-DPB1, HLA-DQA1, HLA-DQA2, HLA-DQB1, HLA-DQB2,
HLA-DRA, HLA-DRB1, HLA-DRB3, HLA-DRB5, HLA-DRB6, HLA-DRB8, HLA-G, HLA-J, HLA-K, HMCES, HMGA1P1, HMGA1P8, HMGB1, HMGB1P1, HMGB1P10, HMGB1P11, HMGB1P16, HMGB1P20, HMGB1P21, HMGB1P29, HMGB1P3, HMGB1P37, HMGB1P4, HMGB1P48, HMGB1P5,
HMGB1P8, HMGB2, HMGN1, HMGN1P26, HMGN1P28, HMGN1P3, HMGN1P35, HMGN1P38, HMGN2, HMGN2P17, HMGN2P18, HMGN2P20, HMGN2P24, HMGN2P31, HMGN2P32, HMGN2P4, HMGN2P40, HMGN2P41, HMGN2P46, HMGN2P8, HMSD, HNRNPA1P11, HNRNPA1P12, HNRNPA1P13, HNRNPA1P18,
HNRNPA1P2, HNRNPA1P21, HNRNPA1P22, HNRNPA1P23, HNRNPA1P26, HNRNPA1P27, HNRNPA1P28, HNRNPA1P32, HNRNPA1P35, HNRNPA1P36, HNRNPA1P37, HNRNPA1P38, HNRNPA1P42, HNRNPA1P43, HNRNPA1P44, HNRNPA1P46, HNRNPA1P47, HNRNPA1P5, HNRNPA1P52, HNRNPA1P55, HNRNPA1P56, HNRNPA1P57, HNRNPA1P58, HNRNPA1P6, HNRNPA1P60,
HNRNPA1P61, HNRNPA1P62, HNRNPA1P64, HNRNPA1P66, HNRNPA1P67, HNRNPA1P69, HNRNPA1P7, HNRNPA1P70, HNRNPA1P71, HNRNPA1P74, HNRNPA3P1, HNRNPA3P10, HNRNPA3P12, HNRNPA3P13, HNRNPA3P14, HNRNPA3P15, HNRNPA3P2, HNRNPA3P3, HNRNPA3P4, HNRNPA3P5, HNRNPA3P8, HNRNPABP1, HNRNPCL4, HNRNPCP1, HNRNPCP10,
HNRNPCP3, HNRNPDP1, HNRNPH1P2, HNRNPH1P3, HNRNPKP1, HNRNPKP2, HNRNPKP3, HNRNPKP4, HNRNPLP2, HNRNPUP1, HOPX, HORMAD2, HOXA1, HOXA6, HOXC4, HOXC5, HPDL, HPGD, HPGDS, HPS4, HSD17B6, HSD17B7P2, HSH2D, HSP90AA2P, HSP90AA5P,
HSP90AA6P, HSPA12B, HSPA9P1, HSPD1P3, HSPD1P8, HSPE1P10, HSPE1P18, HSPE1P2, HSPE1P3, HSPE1P5, HTATSF1P2, HUS1B, HVCN1, ICOSLG, IDNK, IDS, IFFO1, IFI16, IFI30, IFNAR2, IFNL3P1, IFNLR1, IFT54, IGHA1, IGHA2,
IGHD, IGHE, IGHG1, IGHG3, IGHG4, IGHM, IGHV1-24, IGHV1-46, IGHV3-29, IGHV3-33, IGHV3-73, IGHV3-74, IGHV4-34, IGHV4-55, IGHV4-59, IGHV5-78, IGHV7-34-1, IGHV7-81, IGHVIII-44, IGKC, IGKV1OR2-108, IGKV3OR2-268, IGLC2, IGLL3P, IGLL5,
IGLV1-36, IGLV1-41, IGLV1-50, IGLV1-51, IGLV4-60, IGLV5-52, IGLV6-57, IGLV7-46, IKBKE, IKZF1, IKZF2, IKZF3, IL10, IL10RA, IL12RB1, IL19, IL21R, IL23A, IL2RA, IL2RB, IL2RG, IL4, IL4I1, IL4R, IL9R,
IL9RP3, ILDR1, ILDR2, ILF2P2, IMP4, INHBC, INKA1, INPP5D, INSM2, INTS4P1, IPO8P1, IQCB1, IRAG2, IRAK4, IRF2, IRF3, IRF5, IRF8, ISCA1P1, ISG20, ITGAL, ITGB1BP2, ITGB2, ITGB7, ITIH4,
ITK, ITPKB, ITPR2, ITPRIPL1, ITSN2, IZUMO2, IZUMO4, JAK3, JAKMIP2, JAML, JCHAIN, JDP2, JSRP1, KBTBD8, KCNA6, KCNAB2, KCNAB3, KCNC3, KCND1, KCNH4, KCNH8, KCNIP2, KCNJ3, KCNK12, KCNK7,
KCNMB4, KCNN3, KCNQ5, KCP, KDM2B, KIAA0040, KIAA0319, KIF4B, KLF12, KLF13, KLF2P2, KLF2P4, KLHDC7B, KLHDC9, KLHL10, KLHL2P1, KLHL4, KLHL6, KLRA1P, KLRB1, KLRC4, KLRC4-KLRK1, KLRF1, KLRK1, KMO,
KNOP1P1, KRT18P63, KRT8P30, KRTAP9-6, L3MBTL4, LACC1, LAG3, LAMTOR3P1, LAP3P2, LAPTM5, LAT2, LAX1, LCE1B, LCE1E, LCK, LCP1, LCT, LDHAP1, LDHAP2, LDHAP3, LDHAP4, LDHAP5, LDHAP7, LDHBP1, LDHBP2,
LEF1, LETM1P2, LGALS2, LHFPL2, LHFPL6, LHPP, LIG1, LILRB2, LILRB3, LIMD2, LIMS3, LINC00265-2P, LIPE, LIPN, LMAN1L, LMO2, LMO4, LOXL2, LPAR5, LPXN, LRIG1, LRRC10, LRRC32, LRRC34, LRRC37A12P,
LRRC37A9P, LRRC56, LRRC9, LRRTM3, LSP1, LTA, LTB, LUM, LY6G5C, LY75, LY75-CD302, LY86, LY96, LYL1, LYN, LZTS1, M6PR, MAD2L2, MAP1LC3B2, MAP3K7CL, MAP4K1, MAP4K2, MAPK10, MAPK11, MARCHF1,
MARK2P4, MAST2, MAST3, MATN4, MBD2, MCM4, MCM5, MCM6, MCM8, MCOLN2, MCTP2, MCUB, ME2P1, MED12L, MEF2B, MEF2C, MEF2D, MEIOSIN, METAP2, METTL8P1, MFHAS1, MFNG, MFSD2A, MGARP, MGAT3,
MILR1, MIX23P1, MIXL1, MKI67P1, MKNK2, MME, MMP20, MMP7, MOB1A, MOB3A, MORF4, MPEG1, MPZ, MRO, MROH8, MRPL2P1, MRPL30P1, MRPL4, MRPL51, MRPS18AP1, MRPS31, MRPS36P1, MS4A1, MS4A12, MS4A14,
MS4A7, MSH5-SAPCD1, MSH6, MSMP, MSNP1, MT-TP, MTCO1P2, MTCO1P22, MTCO1P45, MTCO1P53, MTCO2P12, MTCO2P22, MTCO3P1, MTCO3P13, MTCO3P21, MTCO3P29, MTHFD2P7, MTND1P22, MTND2P24, MTND4LP7, MTND4P12, MTND4P15, MTND4P35, MTND4P9, MTND5P10,
MTND6P22, MTND6P3, MTND6P4, MTRNR2L3, MTUS2, MYBL1, MYBL2, MYBPC2, MYBPC3, MYCT1, MYH8, MYL11, MYL12BP2, MYL2, MYO1G, MYO3B, MYO5BP1, MYRFL, MZB1, N4BP2L1, N4BP3, NAB2, NACA3P, NAP1L1P3, NAP1L4P3,
NAPSA, NAPSB, NATD1, NBPF2P, NCAPD2, NCAPH2, NCF1, NCF1B, NCF1C, NCF2, NCF4, NCKAP1L, NCKAP5, NCOA1, NCR3, NEDD8-MDP1, NEIL1, NEK2P4, NELL2, NEUROG2, NFATC1, NFATC2, NFATC4, NFKB2, NFKBID,
NFKBIE, NIFKP6, NIN, NINJ2, NKG7, NKX2-1, NLGN4X, NLRC3, NLRC4, NLRP11, NLRP14, NLRP2, NLRP2B, NLRP4, NLRP6, NLRP7, NME1-NME2, NME5, NODAL, NONOP2, NOTCH4, NPAS1, NPAS3, NPFF, NPIPB9,
NPM1P11, NPM1P21, NPM1P22, NPM1P23, NPM1P25, NPM1P33, NPM1P35, NPM1P43, NPM1P45, NPM1P49, NPM1P50, NPM1P52, NPM1P6, NPM1P8, NPM1P9, NPPA, NRADDP, NRBF2P3, NRIP2, NSD2, NT5C3AP1, NT5CP1, NUAK2, NUCKS1P1, NUDT7,
NUGGC, NUP210P3, NXPH4, NYX, OAS2, ODAD1, ODAD2P1, ODF1, OMP, OPRL1, OR13A1, OR1J2, OR2AG2, OR2L1P, OR6S1, OR7E47P, ORAI2, OSBPL3, OSM, OSTF1P1, P2RY10, P2RY12, P2RY8, PA2G4P1, PA2G4P2,
PABPC1P10, PABPC1P2, PABPC3, PAG1, PAICSP5, PALD1, PARD6A, PARP10, PARP11, PARP15, PARP4P1, PARP4P2, PARP8, PARP9, PARVG, PAX5, PCDHB9, PCDHGA11, PCDHGA12, PCDHGB2, PCDHGB3, PCDHGB4, PCDHGB6, PCDHGB8P, PCDHGC3,
PCDHGC4, PCDHGC5, PCED1B, PCNAP3, PCSK7, PDCD1, PDCD5P2, PDCL3P5, PDE1B, PDE4DIPP1, PDE6G, PDE7A, PDGFD, PDSS1P2, PEBP1P3, PELI1, PER2, PEX5, PEX5L, PFKFB3, PFN1P11, PFN4, PGAM1P12, PGAM1P4, PGAM1P7,
PGAM4, PGK1P2, PGK2, PGLYRP1, PHB1P21, PHB1P3, PHB1P9, PHB2, PHB2P1, PHOSPHO1, PIANP, PIF1, PIK3AP1, PIK3CD, PIK3CG, PIK3IP1, PIK3R6, PILRA, PIM2, PINLYP, PIPSL, PITPNC1, PITX1, PIWIL3, PKHD1L1,
PKIG, PKMP2, PKMP5, PLA2G10, PLA2G4B, PLAAT4, PLCB2, PLCL2, PLD4, PLEK, PLEKHA3P1, PLEKHA8P1, PLEKHF2, PLEKHG1, PLEKHO1, PLIN1, PLK5, PLPP4, PM20D1, PMCH, PMCHL1, PMS2P10, PMS2P4, PMS2P5, PMS2P7,
PNOC, PNPT1P1, POF1B, POLA2, POLD4, POLK, POLM, POLR3KP2, POM121B, POTEJ, POU2AF1, POU2F2, POU3F1, POU3F3, POU5F1P6, POU6F1, PP2D1, PPAN-P2RY11, PPATP1, PPIAL4E, PPIAP11, PPIAP14, PPIAP22, PPIAP23, PPIAP29,
PPIAP33, PPIAP9, PPIEL, PPM1A, PPM1E, PPP1CC, PPP1R14BP3, PPP1R16B, PPP1R2B, PPP1R2P1, PPP2R3B, PPP6R1, PPT2-EGFL8, PPTC7, PRAMENP, PRCD, PRDM15, PRDM2, PRELID1P1, PRELID3BP3, PRIMA1, PRKAR2B, PRKCB, PRKCE, PRKD3,
PRM1, PROB1, PROX2, PRPSAP2, PRR13P4, PRR22, PRR29, PRSS30P, PSAT1P1, PSD4, PSMA8, PSMB10, PSMB8, PSMB9, PSMC1P2, PSME2P2, PSPHP1, PTAFR, PTBP1P, PTCD2P2, PTENP1, PTMAP2, PTMAP4, PTMAP8, PTPN18,
PTPN22, PTPN2P2, PTPN6, PTPN7, PTPRC, PTPRCAP, PTPRJ, PTPRT, PTPRVP, PUDPP2, PVRIG, PVRIG2P, PXDNL, PXK, PYGO1, PYHIN1, QPCT, R3HDM2P2, RAB30, RAB33A, RAB39B, RABGAP1L, RAC1P2, RAC2, RAD21,
RAD51, RAD51AP2, RALGPS2, RANP5, RANP6, RAP1AP, RAP1BP1, RAPGEF5, RASA4CP, RASAL1, RASAL3, RASGEF1B, RASGRF1, RASGRP1, RASGRP2, RASGRP3, RASSF2, RASSF5, RASSF6, RBBP4P1, RBBP4P4, RBBP4P5, RBM38, RBMXL2, RCSD1,
REC8, RELB, RELT, RETREG1, RFC3, RFTN1, RFX5, RFXAP, RGCC, RGPD2, RGS1, RGS13, RGS16, RGS17P1, RGS18, RGS2, RGS8, RGS9, RHEBL1, RHOBTB2, RHOH, RHOQP1, RHOQP3, RIBC1, RIBC2,
RIMS3, RINL, RIPK3, RMI2, RND1, RNF103-CHMP3, RNF126P1, RNF144B, RNF19B, ROCK1P1, RPA1, RPAP3, RPEP6, RPIA, RPL10AP2, RPL10AP3, RPL10AP6, RPL10L, RPL10P1, RPL11P5, RPL12P10, RPL12P19, RPL12P21, RPL12P25, RPL12P26,
RPL12P37, RPL12P38, RPL12P9, RPL13AP2, RPL13AP20, RPL13AP23, RPL13AP25, RPL13AP3, RPL13AP6, RPL13AP7, RPL13P2, RPL14P3, RPL15P1, RPL15P18, RPL15P2, RPL15P20, RPL17P1, RPL17P20, RPL17P22, RPL17P25, RPL17P33, RPL17P41, RPL17P43, RPL17P51, RPL18AP16,
RPL18AP8, RPL18P11, RPL19P11, RPL19P20, RPL19P21, RPL21P1, RPL21P10, RPL21P106, RPL21P107, RPL21P111, RPL21P116, RPL21P120, RPL21P126, RPL21P131, RPL21P132, RPL21P17, RPL21P18, RPL21P2, RPL21P39, RPL21P4, RPL21P40, RPL21P42, RPL21P67, RPL21P7, RPL22L1,
RPL23AP10, RPL23AP12, RPL23AP14, RPL23AP18, RPL23AP24, RPL23AP26, RPL23AP3, RPL23AP31, RPL23AP37, RPL23AP38, RPL23AP39, RPL23AP41, RPL23AP43, RPL23AP44, RPL23AP48, RPL23AP53, RPL23AP57, RPL23AP58, RPL23AP6, RPL23AP65, RPL23AP69, RPL23AP75, RPL23AP83, RPL23AP91, RPL23AP95,
RPL23AP96, RPL23AP97, RPL24P2, RPL24P4, RPL26P3, RPL26P34, RPL27AP, RPL27AP5, RPL29P12, RPL29P2, RPL29P23, RPL29P24, RPL29P28, RPL29P30, RPL29P7, RPL3, RPL30P14, RPL30P4, RPL31P49, RPL31P50, RPL32P1, RPL32P29, RPL32P31, RPL32P33, RPL34P22,
RPL34P31, RPL34P33, RPL34P34, RPL35AP, RPL35AP21, RPL35AP26, RPL35P1, RPL35P4, RPL35P5, RPL35P8, RPL36A-HNRNPH2, RPL36AP15, RPL36AP39, RPL36AP45, RPL36AP6, RPL37P15, RPL37P23, RPL37P3, RPL37P6, RPL3P1, RPL3P10, RPL3P11, RPL3P12, RPL3P3, RPL3P5,
RPL3P6, RPL3P7, RPL3P9, RPL4P1, RPL4P2, RPL4P3, RPL4P4, RPL5P1, RPL5P10, RPL5P11, RPL5P12, RPL5P18, RPL5P23, RPL5P24, RPL5P26, RPL5P29, RPL5P3, RPL5P34, RPL5P35, RPL5P5, RPL5P8, RPL5P9, RPL6P25, RPL6P29, RPL6P30,
RPL6P7, RPL7AP10, RPL7AP11, RPL7AP14, RPL7AP30, RPL7AP33, RPL7AP38, RPL7AP4, RPL7AP57, RPL7AP58, RPL7AP6, RPL7AP60, RPL7AP66, RPL7AP7, RPL7AP8, RPL7L1P1, RPL7L1P8, RPL7P1, RPL7P11, RPL7P13, RPL7P15, RPL7P20, RPL7P23, RPL7P27, RPL7P33,
RPL7P37, RPL7P38, RPL7P42, RPL7P44, RPL7P47, RPL7P5, RPL7P50, RPL7P51, RPL7P52, RPL7P58, RPL7P59, RPL8P2, RPL9P18, RPL9P28, RPL9P29, RPL9P3, RPL9P31, RPLP0P11, RPLP2P1, RPS10P14, RPS10P2, RPS10P27, RPS10P3, RPS11P7, RPS13P2,
RPS15AP1, RPS15AP11, RPS15AP24, RPS15AP25, RPS15AP38, RPS15AP40, RPS15AP5, RPS15AP9, RPS15P5, RPS15P9, RPS16P8, RPS16P9, RPS17P2, RPS18P12, RPS18P13, RPS19P1, RPS19P3, RPS20P14, RPS20P24, RPS20P5, RPS23P7, RPS24P13, RPS24P6, RPS24P8, RPS27AP1,
RPS27AP2, RPS27AP3, RPS27P14, RPS27P15, RPS27P25, RPS2P24, RPS2P28, RPS2P32, RPS2P35, RPS2P48, RPS2P52, RPS2P55, RPS2P6, RPS2P7, RPS3AP15, RPS3AP22, RPS3AP25, RPS3AP29, RPS3AP32, RPS3AP39, RPS3AP4, RPS3AP40, RPS3AP41, RPS3AP43, RPS3AP44,
RPS3AP47, RPS3AP49, RPS3AP5, RPS3AP50, RPS3P6, RPS3P7, RPS4XP1, RPS4XP11, RPS4XP13, RPS4XP14, RPS4XP16, RPS4XP17, RPS4XP18, RPS4XP19, RPS4XP2, RPS4XP20, RPS4XP21, RPS4XP22, RPS4XP6, RPS4XP7, RPS4XP8, RPS5P3, RPS6P16, RPS6P25, RPS7P1,
RPS7P10, RPS7P13, RPS7P14, RPS7P3, RPS7P4, RPS7P5, RPS7P6, RPS8P10, RPS8P3, RPS8P6, RPS9, RPSAP1, RPSAP10, RPSAP11, RPSAP12, RPSAP14, RPSAP15, RPSAP17, RPSAP19, RPSAP2, RPSAP23, RPSAP25, RPSAP27, RPSAP28, RPSAP29,
RPSAP3, RPSAP31, RPSAP39, RPSAP4, RPSAP41, RPSAP44, RPSAP45, RPSAP46, RPSAP47, RPSAP49, RPSAP5, RPSAP53, RPSAP54, RPSAP55, RPSAP57, RPSAP61, RPSAP63, RPSAP66, RPSAP69, RPSAP7, RPSAP73, RPSAP74, RPSAP76, RPSAP8, RPSAP9,
RRN3P2, RRP7A, RSL24D1P4, RSL24D1P8, RSL24D1P9, RSPH14, RTP1, RTP4, RUBCN, RUFY4, RUMY2, RUMY3, RUNX1T1, RUNX3, RWDD4P2, RYR1, S100Z, S1PR2, SALL4P7, SAMD7, SAP25, SAPCD1, SAR1AP4, SASH3, SAXO4,
SBF1P1, SCIMP, SCML4, SCN11A, SCN4A, SCNN1G, SCX, SDR42E1, SEC14L1, SEL1L3, SELL, SEMA4A, SEPHS1P1, SEPHS1P4, SEPHS1P7, SEPTIN1, SEPTIN6, SEPTIN7P5, SEPTIN7P9, SEPTIN9, SERINC4, SERP2, SERPINA11, SERPINA9, SERPINB1,
SERPINB9, SERTAD4BP, SETBP1, SETDB2, SETP1, SETP15, SETP20, SETP21, SETP22, SETP3, SETP4, SETP6, SETP9, SFTA3, SGCD, SGPP1, SH2B2, SH2D3C, SH3KBP1, SHISA8, SIAH2, SIGLEC10, SIGLEC11, SIGLEC16, SIK3,
SINHCAFP1, SINHCAFP2, SIT1, SKA1, SKAP1, SKOR1, SLA, SLAIN1, SLAMF1, SLAMF6, SLAMF7, SLBP, SLC12A8, SLC15A2, SLC15A3, SLC15A4, SLC17A9, SLC22A15, SLC23A3, SLC25A19, SLC25A27, SLC25A4, SLC25A41, SLC25A47P1, SLC25A52,
SLC25A5P1, SLC25A5P3, SLC25A5P5, SLC25A5P6, SLC25A5P7, SLC25A5P8, SLC25A6P2, SLC2A5, SLC30A3, SLC39A2, SLC39A8, SLC43A1, SLC46A2, SLC46A3, SLC4A10, SLC5A10, SLC6A16, SLC7A7, SLC9A9, SLCO3A1, SLCO5A1, SLFN11, SLFN13, SLIT1, SMAD9,
SMAP2, SMC1B, SMDT1, SMIM14, SMIM24, SMIM35, SMIM45, SMPD4P2, SMTNL1, SNAPC1, SNRNP25, SNRPEP2, SNRPEP3, SNRPFP1, SNRPFP4, SNRPGP2, SNURF, SNX18P9, SNX20, SNX25P1, SNX29P1, SNX29P2, SNX32, SNX6P1, SOCS1,
SOCS5P4, SORL1, SOX30, SOX5, SP140, SPAG8, SPATA12, SPATA32, SPATA9, SPCS2P4, SPDYE12, SPDYE17, SPDYE2B, SPI1, SPIB, SPIC, SPINK2, SPMIP6, SPNS3, SPO11, SPOCK2, SPX, SREBF2, SRL, SRP9P1,
SSTR3, ST13P11, ST13P13, ST13P18, ST14, ST6GAL1, ST8SIA4, STAC3, STAP1, STAT4, STAT6, STEAP1B, STIM2, STIMATE-MUSTN1, STK17B, STK24P1, STK38L, STPG3, STRBP, STS, STX11, STXBP6, SUCLA2P1, SUCNR1, SUMO1P3,
SUMO2P19, SUMO2P7, SUPT16HP1, SUSD3, SUZ12, SVIL2P, SWAP70, SYCE1L, SYK, SYNE2, SYT11, SYVN1, TAAR8, TAGAP, TAL2, TAPBPL, TARDBPP2, TAS1R3, TAS2R43, TBC1D1, TBC1D10C, TBC1D3K, TBPL2, TBX20, TBX21,
TCEA1, TCEA1P1, TCF3, TCF4, TCL1A, TCL1B, TCTN1, TDRD15, TDRD6, TEC, TECRP2, TERT, TESK1, TESPA1, TEX12, TEX14BP, TEX21P, TEX22, TEX29, TFAP2E, TFDP1, TFEB, TFEC, TG, THEMIS2,
THSD7B, TICAM2, TIFA, TIGD3, TIGD4, TIGIT, TIMCCP1, TIMD4, TIMELESS, TLCD3B, TLE6, TLR1, TLR10, TLR6, TLR7, TLR9, TM6SF1, TMA16P1, TMA16P2, TMC8, TMED8, TMEM100, TMEM131L, TMEM156, TMEM163,
TMEM229B, TMEM255A, TMEM89, TMPOP1, TMPOP2, TMSB15B, TMSB4XP4, TMT1A, TNF, TNFAIP8, TNFRSF13C, TNFRSF14, TNFRSF17, TNFRSF1B, TNFSF11, TNFSF8, TNFSF9, TNNT3, TOMM22P5, TOX, TP73, TPI1P1, TPI1P3, TPM3P6, TPM3P8,
TPMTP1, TPRX1, TPT1P3, TPT1P4, TPT1P5, TPT1P6, TPT1P9, TRAC, TRAF1, TRAF5, TRANK1, TRAV36DV7, TRAV39, TRAV41, TRBC2, TRDC, TRDV3, TREM1, TREML2, TREML4, TREX1, TREX2, TRIB2, TRIM22, TRIM34,
TRIM43CP, TRIM46, TRIM54, TRIM60P18, TRIM61, TRIM9, TSKS, TSPAN18, TSPAN33, TSPOAP1, TSSK4, TSSK6, TTC21A, TTC24, TTC9, TUBA4A, TUBA4B, TUBAP2, TUBB2BP1, TUBB4BP7, TUBB8P6, TUBB8P9, TUBBP1, TUBBP2, TUBBP6,
TUBBP8, TXLNB, TYROBP, UBA52P3, UBA52P6, UBA52P7, UBA7, UBALD2, UBBP1, UBBP2, UBE2F-SCLY, UBE2HP1, UBE2L5, UBE2NL, UBE2SP1, UBE2SP2, UBE3AP2, UBXN11, UCP2, UCP3, UGT2B28, UHRF2, UMODL1, UNC79, UPF3AP2,
UQCRHL, URGCP-MRPS24, USP44, USP49, USP6NL, USP9YP4, VAMP1, VAV1, VAV3, VDAC1P1, VEGFD, VEZF1P1, VGLL4, VLDLR, VN2R10P, VNN2, VPREB3, VSX2, WARS1P1, WAS, WBP2NL, WDFY4, WDR17, WDR19, WDR76,
WIPF1, WNT10A, WNT5B, WNT6, WWP1P1, XKR3, XKR6, XPNPEP1, XPNPEP2, XPOTP1, XRCC6P2, XRCC6P4, XRCC6P5, XYLT1, YBX1P10, YBX1P6, YEATS2, YWHABP2, YWHAZP6, YWHAZP8, ZAR1L, ZBTB32, ZC3H11B, ZC3H12D, ZCCHC7,
ZDHHC11B, ZDHHC4P1, ZFAND4, ZFP36L1, ZFP92, ZGLP1, ZHX2, ZMAT1, ZMYND19P1, ZNF101P1, ZNF107, ZNF137P, ZNF157, ZNF177, ZNF215, ZNF256, ZNF296, ZNF385B, ZNF395, ZNF415, ZNF418, ZNF439, ZNF486, ZNF491, ZNF534,
ZNF608, ZNF671, ZNF682, ZNF72BP, ZNF730, ZNF737, ZNF738, ZNF763, ZNF804A, ZNF826P, ZNF831, ZNF837, ZNF85, ZNF860, ZNF878, ZNF890P, ZNF90, ZPBP, ZPBP2, ZSWIM8
